GO term: peptidyl-lysine monomethylation
Species: Xenopus laevis
Database: Gene Ontology annotations
Description: The methylation of peptidyl-lysine to form peptidyl-N6-methyl-L-lysine.
Identifier: GO:0018026
Parent terms: is a peptidyl-lysine methylation
Aspect: biological process
Evidence codes: ISS sequence or structural similarity

Genes annotated directly (3):
- smyd2.S (SET and MYND domain containing 2 S homeolog): acts upstream of or within, ISS
- setd6.L (SET domain containing 6 L homeolog): acts upstream of or within, ISS
- smyd2.L (SET and MYND domain containing 2 L homeolog): acts upstream of or within, ISS
